# CAMTA1

Organism: Homo sapiens
Source: miEAA, miRTarBase mature

microRNAs (14):
- hsa-miR-106b-5p
- hsa-miR-124-3p
- hsa-miR-129-5p
- hsa-miR-155-5p
- hsa-miR-17-5p
- hsa-miR-19a-3p
- hsa-miR-19b-3p
- hsa-miR-20a-5p
- hsa-miR-20b-5p
- hsa-miR-218-5p
- hsa-miR-34a-5p
- hsa-miR-519d-3p
- hsa-miR-93-5p
- hsa-miR-96-5p
